Organism: Homo sapiens
Source: Enrichr
Each entry lists genes read from a pathway figure of a published paper.

SULT2A1, SULT2A6, CYP7A1, SULT2A5, SULT2A4 (PMC1847591 F1)
CKM, GAPDH-PS15, CD36, GAPDH, ATR (PMC1890373 F2)
MYC, BNIP3, GAPDH-PS15, GAPDH, ATG12 (PMC2147675 F1)
CLN3, GML, GML2, CDC6, CDC20 (PMC2248159 F2)
HSD3B6, HSD3B3, SRD5A2, HSD3B1, HSD3B2, SRD5A1 (PMC2574839 F2)
ATF2, ACD, ATF1, ATF1-PS, ADA (PMC2585593 F1)
MADD, PYCARD, GM7030, GM11127, SAA2, SAA1 (PMC2679302 F2)
INS2, RNASEL, OAS1A, OAS1G, TLR3 (PMC2771153 F9)
GSTP2, GSTP-PS, GSTP1, NAT1, COMT (PMC2879563 F1)
GALC, SMS-PS, GATC, SMS, GLA (PMC2882741 F1)
CCL21D, GM13304, CXCR4, VEGFC, CCR7, CCL21A, CCL21B, GM10591 (PMC2891887 F2)
MYH4, HBB-BS, AFP, HBB-BT, ELANE (PMC2911411 F3)
NQO1, MAF, G6PD, CAT, KEAP1, G6PDX, CUL3 (PMC6234444 F1)
HSD3B6, HSD3B3, HSD17B1, HSD3B2, CYP1B1, COMT (PMC2981456 F1)
CYP2A5, CYP2A4, CYP2C66, CYP2C65, CYP2B10, CYP1A2 (PMC3010754 F1)
CYP3A41A, CYP3A41B, CYP3A11, CYP3A44, CYP2B10, CYP3A16 (PMC3010754 F2)
SMS-PS, KDSR, PCX, SMS, CERS3 (PMC3092604 F1)
TRADD, GAPDH-PS15, FADD, TRAF2, GAPDH (PMC3207473 F7)
ABCG8, NPC1L1, ABCG5, ACAT3, ACAT2 (PMC3216277 F5)
CCL19-PS1, GM21104, GM2564, GM12407, CCR7, CCL19, KLF2 (PMC3320915 F7)
SMS-PS, PGM3, SMS, OGT, UAP1 (PMC3362922 F1)
SULT2A1, POR, SULT2A6, SULT2A5, SULT2A4, PAPSS2 (PMC3365799 F13)
BAD, XIAP, BAX, FADD, BID (PMC3130501 F1)
CRYBB1, PROX1, HSF4, PAX6, CRYAA (PMC5627649 F4)
SMAD5, SMAD4, SMAD1, IDS, HES1, MTOR (PMC6678403 F3)
MARCKS, SYK, GAB2, VASP, LAT (PMC4677035 F6)
DSG1A, MAPKAPK2, MAPKAPK3, DSG3, DSG1B (PMC3722958 F1)
TIGAR, G6PDX, GAPDH-PS15, GAPDH, ATG12 (PMC3729625 F3)
IL22, MYD88, IL22B, NLRP6, NLRP3 (PMC3847901 F3)
TDG, TET3, TET2, TET1, TDG-PS (PMC3857018 F1)
RPE, RDH8, RDH5, RDH14, LRAT, RPE65 (PMC5132409 F3)
TIGAR, GAPDH-PS15, PEA15A, GAPDH, HK2 (PMC3900881 F3)
PIGQ, G6PDX, SLC2A3, GAPDH-PS15, GAPDH (PMC3992846 F2)
DES, SKI, SMS-PS, GBA1, SMS (PMC3998523 F1)
DES, SMS-PS, PCX, SMS, CS (PMC4115628 F2)
BECN1, BCL2, BCL2A1D, BCL2A1B, BCL2A1A (PMC4134018 F3)
G6PDX, GAPDH-PS15, TYR, ALDOA, GAPDH (PMC4263413 F1)
IL22, STAT3, IL22B, TYK2, JAK1 (PMC4277955 F1)
CCR2, CCL12, IL1R1, IFNG, HMGB1, CCL2, TNF, MTOR (PMC5450035 F1)
XK, ENO1B, ENO1, ENO2, RAG1 (PMC4301714 F1)

Collection: PFOCR Pathways 2023
